# FLI1 (Fli-1 proto-oncogene, ETS transcription factor)

Organism: Homo sapiens
Source: ChEA3 tissue library, lung
Content: genes co-expressed with the factor in samples of this tissue

Co-expressed genes (300):
HLA-E, WIPF1, CELF2, CARD8, ELMO1, N4BP2L1, GMFG, BTN3A1, MAPRE2, B2M, ARHGDIB, ARL6IP5, ARHGEF6, SNRK, SH2D3C, ELF1, TPST2, OSTF1, CD37, GIMAP6, PRKCB, UBA7, ARHGEF3, GIMAP1, BIN2,
CCDC69, PIK3CG, GAB3, ITM2B, RASGRP2, RCSD1, RAP1A, FYB1, BTN3A3, RAP1B, DAZAP2, ITGAL, GPSM3, IL16, LAPTM5, GIMAP5, GIMAP4, RNF38, IKZF1, SACM1L, ARHGAP25, MBNL1, ARHGAP30, MFNG, HCLS1,
FERMT3, CASS4, LCP2, YPEL2, FGFR1OP2, C11orf21, YPEL5, PARVG, CASP1, DOK2, PCGF5, BTN3A2, NFATC2, ICAM2, MOB3C, MBP, FAM78A, SEPTIN6, CD84, IRF2, RP11-693N9.2, IQGAP2, EVL, JAK3, EVI2B,
MYCT1, CRBN, EIF4E3, LCP1, DUSP22, VSIR, S1PR1, BTK, APOL3, NCKAP1L, PPM1M, EVI2A, GIMAP8, TMEM204, MIER1, SH3BGRL, CCL5, ABTB1, GIMAP7, SNX20, INPP5D, ITM2A, ARHGAP45, SMARCA2, HACD4,
DOCK2, CDC42SE2, CARD16, ABI1, STOM, PTPN6, PREX1, ZNF25, ARLN, MYO1F, LAT, APBB1IP, STAT5A, PIP4K2A, PRMT2, IRAK4, ARHGAP18, ZEB2, ARL15, FGD3, ITGB2, FBXO7, IL10RA, PRKCQ, ST8SIA6,
AL078584.1, TMEM50A, TSPAN18, CYTH4, TMEM273, TPP1, DOCK8, PRKCH, CCND3, GNG2, PIK3R5, ARPC5, DENND1C, CPQ, PLEK, SLA2, TGFBR3, CD36, PTPRC, CTSW, SH2B3, SLA, TBC1D15, SLC9A9, MGAT4A,
IPCEF1, CALM1, HLA-F, USP4, CD226, GLIPR2, LEPR, FYN, NLRC5, SH3BP5, PRKACB, NCOA1, STK4, SLC44A2, ARHGAP6, TESPA1, LMO2, ABI3, MAT2B, RABGAP1L, PHF11, PLCL1, RHOA, RASSF5, TRAF3IP3,
RAB8B, TXNIP, SUSD6, PLEKHO2, UBE2J1, CD53, PNRC2, MYO1G, STK10, TSPAN32, TMEM71, LPAR6, ITGAM, CD48, SPATA13, JAK2, ADD3, SIDT1, NFATC1, TM6SF1, INPP5K, KAT2B, KLHL6, CLEC12A, SELPLG,
TAL1, SLC40A1, SASH3, SAMHD1, CYTH1, PTK2B, GBP4, GGTA1P, PIK3R1, CARINH, LRRFIP1, P2RY14, LSP1, TAP1, STX11, HLA-B, FAXDC2, LEPROT, KCNAB2, HECA, LRRC32, CALCOCO1, LPAR5, CCR2, ADA2,
DPEP2, RASAL3, TMEM9B, SEPTIN4, MYZAP, HLA-C, STXBP3, GABARAPL2, ESAM, CYLD, SARAF, MEF2C, TNFRSF14, NLRC3, TMEM140, TENT5C, MOB3A, SNAP23, MAP4K1, RASA3, CDC42, PAIP2, SATB1, MTURN, TNFRSF1B,
CD99, CBX7, JAML, OAS2, ST6GAL1, TAOK3, ADGRE5, ASB8, ARID5A, SPN, GRK5, RBL2, KLHDC1, SUSD3, NHSL2, LMBRD1, BNIP2, FRMD4B, PIK3IP1, CAVIN2, TIPE2, HCST, ARHGAP9, ACAP1, NRROS,
SLC24A3, GYPC, MSL3, ERG, FBXL3, SERPINB9, DEF6, IRF1, PDE3B, FCGR3A, ERICH1, IKZF5, ZAP70, ITPKB, CMKLR1, GPR18, GRAP2, RAB37, FBXL5, MFSD1, KMT2E, CGGBP1, KIAA0513, STAT5B, PTPN18
